microRNA set: GO0071504 cellular response to heparin
Species: Homo sapiens
Database: miEAA, miRWalk GO mature

microRNAs (11):
- hsa-miR-101-3p
- hsa-miR-1-3p
- hsa-miR-335-5p
- hsa-miR-124-3p
- hsa-miR-192-5p
- hsa-miR-145-5p
- hsa-let-7b-5p
- hsa-miR-215-5p
- hsa-miR-330-3p
- hsa-miR-183-5p
- hsa-miR-199a-5p
